Organism: Drosophila melanogaster
Source: GTRD 18.06
Method: at least one ChIP-seq meta-cluster of the factor in the promoter, -1000 to +100 bp from the transcription start site

Bound genes (254):
Act5C Adk2 alc Alg3 Art3 asRNA:CR44512 asRNA:CR45928 asRNA:CR46005 BCAS2 Boot bves CAH3 CBP CenG1A CG10165 CG10413 CG10555 CG11309 CG12194 CG12316 CG12643 CG1275 CG12935 CG13016 CG13018
CG13390 CG13501 CG13531 CG14100 CG14434 CG14762 CG14965 CG14968 CG15390 CG1607 CG1635 CG17294 CG1774 CG1792 CG18549 CG18622 CG2246 CG2608 CG2811 CG2930 CG2993 CG31789 CG32115 CG32176 CG3437
CG3552 CG3609 CG3698 CG42671 CG4294 CG43293 CG43295 CG4338 CG44286 CG4586 CG5098 CG5254 CG5757 CG5805 CG6966 CG7601 CG7632 CG7639 CG7737 CG7943 CG8036 CG8079 CG8132 CG8320 CG8353
CG8360 CG8372 CG8389 CG8788 CG9147 CG9471 CG9743 CG9992 CHMP2B CIA30 Ciao1 cm Coq4 Cp190 CR15345 Cyp6u1 D19B dnc Dph4 dpr20 eEF1alpha1 eEF1gamma eIF1 eIF2Bbeta eIF6
Elp5 EMC6 Ent2 Ets96B FBgn0028336 FBgn0259704 FBgn0259705 FBgn0260441 Fbw5 Fem-1 Fkbp14 fok for frc Gapdh2 goe Gprk2 Gs2 HmgZ Hmt4-20 HPS1 Hr96 Hsp27 Hsp83 InR
IntS9 jp Kah Kank Kap-alpha3 l(1)G0320 l(2)gd1 larp Lk6 lncRNA:CR31044 lncRNA:CR31840 lncRNA:CR42794 lncRNA:CR44092 lncRNA:CR44619 lncRNA:CR44810 lncRNA:CR44895 lncRNA:CR45643 lncRNA:CR45668 magu mask Mef2 MFS10 MFS18 mir-4981 mlt
Mnat9 moody mRpL41 mRpS10 mRpS23 mrt Msp300 mts MYPT-75D NaCP60E ND-ASHI nebu Nuak Nup37 org-1 P5CDh1 Pal1 papi PAPLA1 Pdrg1 Pex11ab ph-p phr6-4 PNPase Polr2F
pre-mod(mdg4)-AB pre-mod(mdg4)-AD pre-mod(mdg4)-AE pre-mod(mdg4)-C pre-mod(mdg4)-E pre-mod(mdg4)-U pre-mod(mdg4)-V pre-mod(mdg4)-W pre-mod(mdg4)-X pre-mod(mdg4)-Y Ptpmeg2 px Rack1 Rbsn-5 Regnase-1 Reps Rme-8 RpL13A RpL17 RpL23 RpL24 RpL28 RpL32 RpL34b RpL4
RpL41 RpS16 RpS27 RpS28b RpS4 Rtnl1 Sema1a Setd3 sgll Sk2 SkpA sloth1 sloth2 snoRNA:Me28S-A774a snoRNA:Me28S-A774b snoRNA:Me28S-A982a snoRNA:Me28S-G2173 snoRNA:Me28S-G3255a snoRNA:Me28S-U2134a snoRNA:Me28S-U2134b snoRNA:Or-aca5 snoRNA:Or-CD11a snoRNA:Or-CD11b snoRNA:Or-CD11c snoRNA:Psi18S-1347a
snoRNA:Psi28S-1175a snoRNA:Psi28S-1232 snoRNA:Psi28S-2949 snoRNA:Psi28S-3327a Son sp3 Spase22-23 Spec2 Spn Stt3A Svil swa tank Tcs5 Tob Toll-7 Top1 Trmt6 tRNA:Asp-GTC-1-4 tRNA:Tyr-GTA-1-7 tRNA:Tyr-GTA-1-8 Trp1 tzn Ufc1 Ufsp1
Ugalt Uhg4 yin yps

Factor: crc (cryptocephal)
